Organism: Homo sapiens
Source: PathWhiz, Enrichment Map gene sets

Genes (13):
ARG1 ASS1 SLC1A5 GLS2 ASL CPS1 SLC25A15 GOT2 OTC GPT SLC1A4 SLC25A12 GLUD1

Pathway: Urea Cycle
Identifier: PW000162
